# Mycoplasma Pneumonia

Organism: Homo sapiens
Source: Harmonizome dataset DisGeNET Gene-Disease Associations
Set type: disease
Association: gene-disease associations curated from genetic association studies
Measurement: genetic association by data aggregation from genome-wide association and other genetic association studies

Genes (40):
TNF, MPHOSPH6, EGR1, HDAC5, TIPE2, IL4, ACE, IL10, CYP1A1, CRP, IL6, IL17A, CSF3, HPR, TNFRSF13C, IRAK1, CTNNB1, SNAI1, LSAMP, CSF2, MPZ, THBD, CCL5, CCR4, IL18,
ATF3, SELE, TNNI3, ABCG1, CTSL, CD276, HMGB1, VEGFA, IL1B, CLEC5A, MTHFS, NOS3, MPO, LAMP3, GSTM1

Link: https://www.disgenet.org/browser/0/1/0/C0032302
